# Defect Of Vertebral Segmentation

Organism: Homo sapiens
Source: Harmonizome dataset DisGeNET Gene-Disease Associations
Set type: disease
Association: gene-disease associations curated from genetic association studies
Measurement: genetic association by data aggregation from genome-wide association and other genetic association studies

Genes (40):
RFC2 KYNU HES7 GPC4 TNNI2 INPP5E GTF2IRD1 CHRM3 MYH3 TBL2 HOXD13 FREM2 CHRNG ROR2 COL2A1 RIPPLY2 KRAS BMPER GPC3 COG1 GDF6 LIMK1 MESP2 TNNT3 ELN
NXN FRAS1 CLIP2 TBX6 HAAO NRAS NALCN FLNB TPM2 GRIP1 DLL3 HRAS BAZ1B GTF2I LFNG

Link: https://www.disgenet.org/browser/0/1/0/C0432163
